Organism: Homo sapiens
Source: Enrichr library Rare Diseases AutoRIF ARCHS4 Predictions
Set type: genes associated with a disease
Resource: https://amp.pharm.mssm.edu/geneshot/

Genes (200):
MYO1B, DENND2B, RYK, DAG1, LRIG1, SNX33, COBLL1, AFF4, PLXNB2, EVC, FRAS1, PRRC2B, LAMB1, EPPK1, PTPRF, COL6A6, SERPINH1, KCNJ16, UTRN, CHST3, MAML1, MEGF8, ITGB5, SLC38A2, TNRC18,
SH3BP4, CFB, LAMA5, RRBP1, SH3D19, CLDN1, NFE2L1, TNS1, COL18A1, IGFBP2, RXRA, ADAMTS7, IRS1, SEPTIN10, LRP1, CTNNB1, LRP6, KIAA1671, CELSR1, SH3PXD2A, PLXNB1, DDR1, NTN4, IFFO2, EXTL3,
JUP, TRIO, ZBED10P, CDH3, ANKRD50, ADAM9, TANC1, TRIM29, PTPN14, MACF1, SIK2, MCAM, C4A, SPARC, BPNT2, WDFY3, PIK3C2A, PTPN13, CDC42BPG, DOCK1, SEPTIN2, CTNND1, DST, MPDZ, PARD3B,
COL4A5, NID1, CEMIP2, TRIP12, SPTBN1, IGF2R, PDGFRB, S1PR3, PLOD2, CTNNA1, MYH9, ARHGAP35, TP63, ACSS3, EPHB4, PTPRG, LAMB2, BMP1, AHNAK2, CALD1, SASH1, CNOT12, AGRN, TJP1, ITGB6,
FZD6, PLXNA1, AMOTL1, YAP1, ATP2B4, GTF2I, LRP5, KIF13A, DAB2IP, CDC42BPB, SACK1H, LRIG3, PLEKHG3, NFAT5, COL4A2, GPR107, INTS3, PTGFRN, SOX13, FZD4, DNAJC10, ARHGEF17, AOC3, NUMA1, BCAM,
APP, HIP1, ITGAV, ARHGEF40, NECTIN1, SMAD4, LAPTM4A, ANO6, TSKU, CHGA, PC, LAMC1, TAOK1, DSC2, FAT1, SDC1, FERMT2, FLNB, PPL, ADGRL2, DDX17, FNDC3B, AJUBA, FADS2, FLNA,
MICALL1, COL5A2, SH3PXD2B, AHNAK, IPMK, PLA2R1, CPD, THSD4, AFDN, PTK7, GCM2, ABCA1, LIFR, KIFC3, RABGAP1, SLC12A4, LIMA1, PERP, KIRREL1, NDST1, APBB2, KDM3B, ARHGEF12, PTPRK, H6PD,
LRP10, PKP1, IRF6, PTPRS, LPP, NOTCH3, VPS13D, DLC1, MYORG, JAG1, DSP, LAMA4, TENM3, GPAM, UGGT1, TEAD1, ITGA1, ITPR2, QKI, TEAD2, PARVA, ATRN, ECE1, DOCK6, TRIOBP

Gene list: Jarcho Levin syndrome
